regulation of nucleocytoplasmic transport
Danio rerio, Gene Ontology annotations

Any process that modulates the frequency, rate or extent of the directed movement of substances between the nucleus and the cytoplasm.

Identifier: GO:0046822
Parent terms: is a regulation of intracellular transport
Regulates: regulates nucleocytoplasmic transport
Child terms with annotated genes: regulation of protein import into nucleus (1); negative regulation of nucleocytoplasmic transport (1); positive regulation of nucleocytoplasmic transport (2); regulation of RNA export from nucleus (3)
Aspect: biological process
Evidence codes: ISS sequence or structural similarity

Genes annotated directly (1):
- tmem53 (transmembrane protein 53): involved in, ISS

Further genes annotated to more specific terms (4):
alkbh5, cpsf6, ncbp2, nkd1
